Organism: Homo sapiens
Source: ChEA3 tissue library, cervix
Content: genes co-expressed with the factor in samples of this tissue

Co-expressed genes (300):
FGL1, FASTKD3, GFI1, CCT5, LPL, DNAJC12, NT5C1A, AC243945.1, PTGS1, PSAT1, STOM, EEF1A1P12, GAGE12H, INTS10, RRM1, MTRR, RBP4, MAOB, SNRPN, YARS2, RDH11, CT45A1, PDE1A, SRPRB, CETP,
RNLS, WDR3, AP000350.10, RP11-371A22.1, SLC44A3, EEF1A1P32, GPR156, RP11-793I11.1, XAGE2, RP11-468E2.1, CT45A3, TIMP4, EEF1GP1, ATP1B3, C5orf22, RP5-860F19.8, NUP88, CYB5B, GPS2P1, BZW2, MYO5BP2, SNURF, C20orf141, SCCPDH, SLC18B1,
TARS1, NAP1L4, DERL1, AC083899.3, CT45A5, NME1-NME2, PIR, SULT4A1, ACTG1P20, DACT2, SEPHS2P1, RNFT1P3, AFG3L2, FAAH2, AMBP, HS6ST2, CTD-2315A10.1, NPM1P25, SAAL1, RETREG1, PRPSAP2, EEF1B2, STS, LSG1, RP11-33A14.3,
PRMT3, SUMF2, KRT10-AS1, EIF4A1P10, GRAMD4, MAP2K6, CTH, PPIAP31, AIMP2, HTATIP2, RFK, CCNB1IP1, RDH10, RP11-369K16.1, NKRF, KRT8P48, GLRXP3, TBC1D31, MCAM, RP1-13D10.3, KIF4A, PRG4, HNRNPA1P30, PTP4A1P1, FBN2,
PLAC1, STYXL2, KLHL41, CCT2, C4B, RP11-61N20.3, RP11-439L8.2, CCT6A, RERG, TVP23C-CDRT4, PRDX4, CTD-2545G14.7, CLNS1A, BRIX1, NNMT, KRT8P36, TMX2, RP11-494M8.1, KNSTRN, RP11-183G22.1, ELOVL2, MRPS18B, PSMD13, DRG1, KRT18P25,
NSUN2, HSPA9, LDHAP7, ALPP, RP5-850E9.3, GSTM3, ORC5, DDX31, RP11-293I14.2, TMBIM6, RNF139, FANCD2P2, NDC80, AC104534.3, INHBB, RPL5P3, LDHAP4, FH, SYBU, GOT1, KRT8P31, RPL7AP8, GMDS, NDUFS1, ATP5F1AP2,
COPS3, NIF3L1, HENMT1, PVR, CTD-2054N24.1, RAN, RPL7AP4, KIF20A, KANSL2, CLCNKB, MTUS1, SF3A3, LDHAP3, C1QBP, SPAG5, SRRD, PPP1R14BP3, BMP5, GDF6, GLCE, ADSL, FBXO4, MTCO3P13, ZNF622, HNRNPA1P23,
WDR75, SEL1L3, ODC1, KRT8P45, AIF1L, CTD-2651B20.4, MTARC1, RP11-173A6.2, NUP98, EXT2, MTHFD2, TRIB3, AC125232.1, CDC25C, RP11-758G22.2, CTD-2267D19.4, OTULINL, MAGEA1, ZDHHC16, EIF4A1, MRPS16, FUCA2, RPSAP29, DKC1, RP11-234B24.6,
AC007318.5, RP11-815N9.2, ATP6AP2, KRT8P14, ADRA1B, SLC25A3, ACTR5, CISD1, EIF4A1P2, TGIF2-RAB5IF, RP11-307P22.1, XBP1, RAE1, KRT18P10, HSPB8, CCNB2, MED10, KLF1, STEAP4, TMEM14C, UBA2, MAIP1, SARS1, FOXD4L4, CNTNAP4,
TCP1, KNOP1P5, SLC16A1, NOP58, MFF, CTC-457E21.5, SYTL5, FOXD4L3, PRAME, RPSA, PPIAP14, EXOSC2, FDFT1, EBP, CCNB1, EMC7, KRT18P28, SPIN2B, ABCC6P2, EIF4A1P9, PA2G4P3, KRT18P18, HNRNPCL4, EEF1A1P14, HNRNPA1P44,
PTDSS2, TAF4B, NPM1P36, XPOT, COL15A1, RP4-595K12.1, FBXO2, RP11-79L9.2, EIF3CL, EPRS1, MTCH2, KRT8P49, RPSAP76, PNMT, RPA2, INHA, GAPDHP40, HSPD1, RASGEF1A, RPL23AP94, GAPDHP74, TXNDC5, PAIP1, ANAPC7, PTDSS1,
ALPI, RARS1, CALCR, NGRN, HNRNPA1P69, TMED3, CDK5RAP1, FGG, TMEM97, RPSAP63, PSAT1P1, LBP, CSTF2, CCT5P2, EXOSC7, DDB1, MLH1, CCDC42, SLC39A14, TFIP11, RPL37P2, AC073621.2, AUNIP, RP11-778D9.4, RP11-336N8.2

Transcription factor: NEUROG2 (neurogenin 2)
